microRNA set: vascular endothelial growth factor receptor-2 signaling pathway (GO:0036324)
Species: Homo sapiens
Database: miEAA, GO Annotations indirect mature

microRNAs (227):
hsa-let-7b-5p, hsa-miR-1-3p, hsa-miR-1-5p, hsa-miR-101-3p, hsa-miR-101-5p, hsa-miR-106a-5p, hsa-miR-106b-5p, hsa-miR-107, hsa-miR-122-5p, hsa-miR-1229-5p, hsa-miR-1236-3p, hsa-miR-1237-3p, hsa-miR-124-3p, hsa-miR-1252-3p, hsa-miR-125a-3p, hsa-miR-125a-5p, hsa-miR-126-3p, hsa-miR-126-5p, hsa-miR-1260a, hsa-miR-1260b, hsa-miR-1277-5p, hsa-miR-1293, hsa-miR-1297, hsa-miR-130a-3p, hsa-miR-130b-3p,
hsa-miR-133a-3p, hsa-miR-134-5p, hsa-miR-140-5p, hsa-miR-141-5p, hsa-miR-145-5p, hsa-miR-147a, hsa-miR-150-5p, hsa-miR-15a-5p, hsa-miR-15b-5p, hsa-miR-16-1-3p, hsa-miR-16-5p, hsa-miR-17-3p, hsa-miR-17-5p, hsa-miR-181a-5p, hsa-miR-183-5p, hsa-miR-185-5p, hsa-miR-186-5p, hsa-miR-188-3p, hsa-miR-18a-3p, hsa-miR-195-5p, hsa-miR-197-5p, hsa-miR-1976, hsa-miR-199a-3p, hsa-miR-199a-5p, hsa-miR-19b-1-5p,
hsa-miR-200b-3p, hsa-miR-200c-3p, hsa-miR-203a-3p, hsa-miR-205-3p, hsa-miR-205-5p, hsa-miR-206, hsa-miR-20a-5p, hsa-miR-20b-5p, hsa-miR-21-5p, hsa-miR-218-5p, hsa-miR-26a-5p, hsa-miR-26b-5p, hsa-miR-296-5p, hsa-miR-297, hsa-miR-299-3p, hsa-miR-29a-3p, hsa-miR-29b-3p, hsa-miR-29c-3p, hsa-miR-301a-3p, hsa-miR-301b-3p, hsa-miR-302d-3p, hsa-miR-3123, hsa-miR-3126-5p, hsa-miR-3132, hsa-miR-3144-5p,
hsa-miR-3156-3p, hsa-miR-3163, hsa-miR-3177-5p, hsa-miR-3191-3p, hsa-miR-3194-3p, hsa-miR-32-5p, hsa-miR-320a-3p, hsa-miR-326, hsa-miR-329-3p, hsa-miR-330-3p, hsa-miR-330-5p, hsa-miR-335-5p, hsa-miR-338-3p, hsa-miR-34a-5p, hsa-miR-34b-3p, hsa-miR-361-5p, hsa-miR-3614-3p, hsa-miR-362-3p, hsa-miR-363-5p, hsa-miR-3646, hsa-miR-3650, hsa-miR-3662, hsa-miR-3666, hsa-miR-369-3p, hsa-miR-372-3p,
hsa-miR-373-3p, hsa-miR-374a-5p, hsa-miR-374b-3p, hsa-miR-374b-5p, hsa-miR-378a-3p, hsa-miR-383-5p, hsa-miR-3907, hsa-miR-3924, hsa-miR-3925-5p, hsa-miR-3941, hsa-miR-410-3p, hsa-miR-423-3p, hsa-miR-424-5p, hsa-miR-4257, hsa-miR-4263, hsa-miR-4279, hsa-miR-429, hsa-miR-4295, hsa-miR-4301, hsa-miR-4306, hsa-miR-4465, hsa-miR-4483, hsa-miR-4497, hsa-miR-451b, hsa-miR-4524a-5p,
hsa-miR-4524b-5p, hsa-miR-454-3p, hsa-miR-4651, hsa-miR-4652-5p, hsa-miR-4667-5p, hsa-miR-4682, hsa-miR-4700-5p, hsa-miR-4719, hsa-miR-4722-3p, hsa-miR-4735-5p, hsa-miR-4789-5p, hsa-miR-4799-5p, hsa-miR-495-3p, hsa-miR-497-5p, hsa-miR-5000-5p, hsa-miR-500b-3p, hsa-miR-503-5p, hsa-miR-504-5p, hsa-miR-518d-5p, hsa-miR-518e-5p, hsa-miR-518f-5p, hsa-miR-5193, hsa-miR-519a-5p, hsa-miR-519b-5p, hsa-miR-519c-5p,
hsa-miR-520c-5p, hsa-miR-520g-3p, hsa-miR-520g-5p, hsa-miR-520h, hsa-miR-522-5p, hsa-miR-523-5p, hsa-miR-526a-5p, hsa-miR-548aa, hsa-miR-548an, hsa-miR-548ap-3p, hsa-miR-548as-3p, hsa-miR-548at-3p, hsa-miR-548ay-3p, hsa-miR-548t-3p, hsa-miR-5571-3p, hsa-miR-5582-5p, hsa-miR-567, hsa-miR-568, hsa-miR-5682, hsa-miR-5688, hsa-miR-5691, hsa-miR-5692a, hsa-miR-5692b, hsa-miR-5692c, hsa-miR-5694,
hsa-miR-574-5p, hsa-miR-576-5p, hsa-miR-577, hsa-miR-598-5p, hsa-miR-603, hsa-miR-608, hsa-miR-637, hsa-miR-646, hsa-miR-6513-3p, hsa-miR-652-3p, hsa-miR-660-3p, hsa-miR-670-5p, hsa-miR-6727-3p, hsa-miR-6732-5p, hsa-miR-6736-3p, hsa-miR-6745, hsa-miR-6747-3p, hsa-miR-6748-5p, hsa-miR-6752-5p, hsa-miR-6756-5p, hsa-miR-6759-5p, hsa-miR-6766-5p, hsa-miR-6769a-5p, hsa-miR-6769b-5p, hsa-miR-6793-5p,
hsa-miR-6805-3p, hsa-miR-6810-5p, hsa-miR-6838-5p, hsa-miR-6842-5p, hsa-miR-6847-5p, hsa-miR-6867-5p, hsa-miR-6869-5p, hsa-miR-6870-3p, hsa-miR-6871-3p, hsa-miR-6873-5p, hsa-miR-6875-5p, hsa-miR-7-1-3p, hsa-miR-7-2-3p, hsa-miR-7110-5p, hsa-miR-7155-5p, hsa-miR-718, hsa-miR-8062, hsa-miR-8065, hsa-miR-8089, hsa-miR-8485, hsa-miR-9-5p, hsa-miR-92a-3p, hsa-miR-92b-3p, hsa-miR-93-5p, hsa-miR-942-3p,
hsa-miR-95-5p, hsa-miR-98-5p
